PMC2603471__F1
Homo sapiens, Harmonizome dataset PFOCR Pathway Figure Associations 2023

Ageing, oxidative stress and cancer: paradigms in parallax (Pathway Figure Optical Character Recognition, )

Study: PMC2603471
Link: https://pfocr.wikipathways.org/figures/PMC2603471__F1.html
Set type: pathway

Genes (24):
ABCC3, AREG, BCL2, CCN2, CXCL13, CXCR4, DAB2, GAL, IGFBP5, KRT17, LAMC2, LCN2, LRP2, MMP9, PEG3, PLN, PTGES, PTHLH, SOD3, TAGLN, TGFB1, TNC, TNF, TNFSF10
